Gene set: p44p42
Species: Homo sapiens
Database: Harmonizome dataset GeneRIF Biological Term Annotations
Set type: biological term
Association: gene-biological term associations from literature-supported statements describing functions of genes
Measurement: association by literature curation

Genes (10):
- ADORA3 (adenosine A3 receptor)
- ANGPT2 (angiopoietin 2)
- CNTF (ciliary neurotrophic factor)
- EIF2AK2 (eukaryotic translation initiation factor 2 alpha kinase 2)
- HIF1A (hypoxia inducible factor 1 subunit alpha)
- MAPK1 (mitogen-activated protein kinase 1)
- MAPK14 (mitogen-activated protein kinase 14)
- MAPK3 (mitogen-activated protein kinase 3)
- RAC1 (Rac family small GTPase 1)
- SERPINC1 (serpin family C member 1)
